phosphatidylinositol phosphate phosphatase activity
Bos taurus, Gene Ontology annotations

Catalysis of the reaction: phosphatidylinositol phosphate(n) + H2O = phosphatidylinositol phosphate(n-1) + phosphate. This reaction is the removal of a phosphate group from a phosphatidylinositol phosphate.

Identifier: GO:0052866
Synonyms: phosphoinositide phosphatase activity
Parent terms: is a phosphatase activity
Child terms with annotated genes: phosphatidylinositol bisphosphate phosphatase activity (21); phosphatidylinositol trisphosphate phosphatase activity (11); phosphatidylinositol phosphate 5-phosphatase activity (12); phosphatidylinositol phosphate 4-phosphatase activity (7); phosphatidylinositol monophosphate phosphatase activity (12)
Aspect: molecular function
Evidence codes: IEA electronic annotation

Genes annotated directly (3):
- MTMR1 (myotubularin related protein 1): enables, IEA
- MTMR2 (myotubularin related protein 2): enables, IEA
- MTMR7 (myotubularin related protein 7): enables, IEA

Further genes annotated to more specific terms (25):
PIP4P2 INPP5J MTMR4 MTMR14 INPP4A SACM1L OCRL INPPL1 MTMR8 INPP4B PTPRQ MTMR3 FIG4 INPP5D MTMR6 INPP5K INPP5F MTM1 PIP4P1 INPP5E LOC516736 SYNJ2 PTEN SYNJ1 INPP5B
